GO term: Wnt signaling pathway
Species: Danio rerio
Database: Gene Ontology annotations
Description: The series of molecular signals initiated by binding of a Wnt protein to a frizzled family receptor on the surface of a target cell and ending with a change in cell state.
Identifier: GO:0016055
Synonyms: frizzled signaling pathway; frizzled signalling pathway; Wg signaling pathway; Wg signalling pathway; Wingless signaling pathway; Wingless signalling pathway
Parent terms: is a cell surface receptor signaling pathway
Child terms with annotated genes: non-canonical Wnt signaling pathway (14); canonical Wnt signaling pathway (40)
Aspect: biological process
Evidence codes: IEA electronic annotation; IGI genetic interaction; IMP mutant phenotype; ISS sequence or structural similarity

Genes annotated directly (18):
- adnpa (activity dependent neuroprotector homeobox a): acts upstream of or within, IMP (part of dorsal/ventral axis specification) PMID:32533114
- ap2m1a (adaptor related protein complex 2 subunit mu 1a): acts upstream of or within, IGI with ZFIN:ZDB-MRPHLNO-141229-6, ZFIN:ZDB-MRPHLNO-141229-7 PMID:25074807 | involved in, IEA
- ap2m1b (adaptor related protein complex 2 subunit mu 1b): acts upstream of or within, IGI with ZFIN:ZDB-MRPHLNO-141229-6, ZFIN:ZDB-MRPHLNO-141229-7 PMID:25074807 | involved in, IEA
- apc (APC regulator of WNT signaling pathway): acts upstream of or within, IGI with ZFIN:ZDB-GENO-100719-1 (part of somitogenesis) PMID:19517013; ISS | involved in, IEA
- axin1 (axin 1): acts upstream of or within, IGI with ZFIN:ZDB-GENO-100719-1 (part of somitogenesis) PMID:19517013
- dact1 (dishevelled binding antagonist of beta catenin 1): acts upstream of or within, IMP PMID:15539487
- dact2 (dishevelled binding antagonist of beta catenin 2): acts upstream of or within, IMP PMID:15539487
- fzd5 (frizzled class receptor 5): acts upstream of or within, IMP PMID:12676325
- hdac1 (histone deacetylase 1): acts upstream of or within, IGI with rock2a, ZFIN:ZDB-GENO-071220-28 PMID:17879313
- klhl12 (kelch like family member 12): acts upstream of or within, IMP PMID:16547521 | involved in, IEA
- nkd1 (NKD inhibitor of WNT signaling pathway 1): acts upstream of or within, IGI with wnt8a PMID:17689523; IGI with wnt11f2 PMID:17689523; IMP PMID:17689523
- nkd2a (NKD inhibitor of WNT signaling pathway 2a): acts upstream of or within, IGI with wnt8a PMID:17689523; IGI with wnt11f2 PMID:17689523
- reck (reversion-inducing-cysteine-rich protein with kazal motifs): acts upstream of or within, IMP PMID:26051822
- rhoab (ras homolog gene family, member Ab): acts upstream of or within, IGI with ZFIN:ZDB-MRPHLNO-041217-10 PMID:16019189; IGI with ZFIN:ZDB-MRPHLNO-041217-11 PMID:16019189
- rock2a (rho-associated, coiled-coil containing protein kinase 2a): acts upstream of or within, IMP PMID:12062050
- tet2 (tet methylcytosine dioxygenase 2): acts upstream of or within, IGI with tet2 PMID:28926578; IMP PMID:28926578
- tet3 (tet methylcytosine dioxygenase 3): acts upstream of or within, IGI with tet3 PMID:28926578; IMP PMID:28926578
- wnt8a (wingless-type MMTV integration site family, member 8a): acts upstream of or within, IGI with ZFIN:ZDB-MRPHLNO-070822-1 PMID:17510365; IGI with ZFIN:ZDB-MRPHLNO-070822-2 PMID:17510365; IMP (part of dorsal/ventral axis specification) PMID:22100263; IGI with ZFIN:ZDB-MRPHLNO-041217-12, ZFIN:ZDB-MRPHLNO-041217-13, ZFIN:ZDB-MRPHLNO-131112-3 (part of dorsal/ventral axis specification) PMID:23987510 | involved in, IEA

Genes annotated directly: involved in, IEA (38):
- adgra1b (adhesion G protein-coupled receptor A1b)
- adgra3 (adhesion G protein-coupled receptor A3)
- apc2 (APC regulator of WNT signaling pathway 2)
- dixdc1a (DIX domain containing 1a)
- dixdc1b (DIX domain containing 1b)
- draxina (dorsal inhibitory axon guidance protein a)
- draxinb (dorsal inhibitory axon guidance protein b)
- dvl1a (dishevelled segment polarity protein 1a)
- dvl1b (dishevelled segment polarity protein 1b)
- dvl3a (dishevelled segment polarity protein 3a)
- dvl3b (dishevelled segment polarity protein 3b)
- fzd4 (frizzled class receptor 4)
- lef1 (lymphoid enhancer binding factor 1)
- LOC100500933 (LOC100500933)
- ndp (norrin cystine knot growth factor NDP)
- ndrg1b (N-myc downstream regulated 1b)
- rnf146 (ring finger protein 146)
- sfrp1a (secreted frizzled-related protein 1a)
- tcf7 (transcription factor 7)
- tcf7l1a (transcription factor 7 like 1a)
- tcf7l1b (transcription factor 7 like 1b)
- tcf7l2 (transcription factor 7 like 2)
- wls (Wnt ligand secretion mediator)
- wnt1 (wingless-type MMTV integration site family, member 1)
- wnt10a (wingless-type MMTV integration site family, member 10a)
- wnt10b (wingless-type MMTV integration site family, member 10b)
- wnt11f2 (wnt 11, family member 2)
- wnt16 (wingless-type MMTV integration site family, member 16)
- wnt2 (wingless-type MMTV integration site family member 2)
- wnt4 (wingless-type MMTV integration site family, member 4)
- wnt4b (wingless-type MMTV integration site family, member 4b)
- wnt5a (wingless-type MMTV integration site family, member 5a)
- wnt5b (wingless-type MMTV integration site family, member 5b)
- wnt6a (wingless-type MMTV integration site family, member 6a)
- wnt6b (wingless-type MMTV integration site family, member 6b)
- wnt7ab (wingless-type MMTV integration site family, member 7Ab)
- wnt7ba (wingless-type MMTV integration site family, member 7Ba)
- wnt7bb (wingless-type MMTV integration site family, member 7Bb)

Further genes annotated to more specific terms (22):
bcl9, bcl9l, ctnnb1, dlx5a, dlx6a, dock4a, dot1l, fzd9a, jupa, jupb, lrp5, mllt10, nup62l, plcd4a, psen1, pygo2, ryk, sec14l8, sfrp2, tmem88a, tmem88b, vangl2
